microRNA set: androsterone dehydrogenase (B-specific) activity (GO:0047042)
Species: Mus musculus
Database: miEAA, GO Annotations indirect mature

microRNAs (4):
- mmu-miR-188-5p
- mmu-miR-3968
- mmu-miR-448-5p
- mmu-miR-694
